Organism: Macaca mulatta
Source: Gene Ontology annotations
Aspect: molecular function
Evidence codes: IBA biological aspect of ancestor; IEA electronic annotation

Genes annotated directly (6):
- CREBBP (CREB binding protein): enables, IEA; IBA
- EP300 (E1A binding protein p300): enables, IEA; IBA
- G7N316: enables, IBA
- NAA60 (N-alpha-acetyltransferase 60, NatF catalytic subunit): enables, IBA
- PHF10 (PHD finger protein 10): enables, IBA
- TAF10 (TATA-box binding protein associated factor 10): contributes to, IEA

Genes annotated directly: enables, IEA (14):
CLOCK, GTF3C4, HAT1, KAT2A, KAT2B, KAT5, KAT6A, KAT6B, KAT7, KAT8, MCM3AP, NCOA3, TAF1, TAF1L

Further genes annotated to more specific terms (11):
ATF2 USP22 ING4 JADE1 BRPF3 ING3 NAA50 BRD1 NAA40 MEAF6 BRPF1

GO term: histone acetyltransferase activity
Catalysis of the reaction: L-lysyl-[histone] + acetyl-CoA = N6-acetyl-L-lysyl-[histone] + CoA + H+.
Identifier: GO:0004402
Synonyms: histone acetylase activity; histone lysine acetyltransferase activity
Parent terms: is a protein-lysine-acetyltransferase activity; is a histone modifying activity
Child terms with annotated genes: histone H3 acetyltransferase activity (14); histone H4 acetyltransferase activity (17); histone H2A acetyltransferase activity (3); histone H2B acetyltransferase activity (2); histone H1 acetyltransferase activity (2)
